Organism: Homo sapiens
Source: Harmonizome dataset GO Molecular Function Annotations
Set type: molecular function
Association: gene-molecular function associations from curated gene annotations
Measurement: association by literature curation

Genes (184):
ANO6 ASIC2 CACNA1A CACNA1B CACNA1C CACNA1D CACNA1E CACNA1F CACNA1G CACNA1H CACNA1I CACNA1S CACNA2D1 CACNA2D2 CACNA2D3 CACNA2D4 CACNB1 CACNB2 CACNB3 CACNB4 CACNG1 CACNG2 CACNG3 CACNG4 CACNG5
CACNG6 CACNG7 CACNG8 CALHM1 CATSPER1 CATSPER2 CATSPER3 CATSPER4 CLCN1 CLCN2 CLCN3 CLCN4 CLCN5 CLCN6 CLCN7 CLCNKA CLCNKB CLIC1 CLIC2 CLIC3 CLIC4 CLIC5 CLIC6 CNGA1 CNGA2
CNGA3 CNGA4 CNGB1 CNGB3 CYBB GAS6 GRIN1 GRM7 HCN1 HCN2 HCN3 HCN4 HTR3A HVCN1 IL1RAPL1 ITGAV KCNA1 KCNA10 KCNA2 KCNA3 KCNA4 KCNA5 KCNA6 KCNA7 KCNAB1
KCNAB2 KCNAB3 KCNB1 KCNB2 KCNC1 KCNC2 KCNC3 KCNC4 KCND1 KCND2 KCND3 KCNE1 KCNE2 KCNE3 KCNE4 KCNE5 KCNF1 KCNG1 KCNG2 KCNG3 KCNG4 KCNH1 KCNH2 KCNH3 KCNH4
KCNH5 KCNH6 KCNH7 KCNH8 KCNIP1 KCNIP2 KCNIP3 KCNIP4 KCNJ1 KCNJ10 KCNJ11 KCNJ12 KCNJ13 KCNJ14 KCNJ15 KCNJ16 KCNJ2 KCNJ3 KCNJ4 KCNJ5 KCNJ6 KCNJ8 KCNJ9 KCNK1 KCNK10
KCNK12 KCNK13 KCNK15 KCNK16 KCNK17 KCNK18 KCNK2 KCNK3 KCNK4 KCNK5 KCNK6 KCNK7 KCNK9 KCNMA1 KCNQ1 KCNQ2 KCNQ3 KCNQ4 KCNQ5 KCNS1 KCNS2 KCNS3 KCNT1 KCNT2 KCNU1
KCNV1 KCNV2 NALCN NCS1 NOX1 OPRM1 PKD2 REST RYR1 SCN10A SCN11A SCN1A SCN1B SCN2A SCN2B SCN3A SCN3B SCN4A SCN4B SCN5A SCN7A SCN8A SCN9A SLC17A3 TMC1
TMC2 TMEM266 TMEM37 TPCN1 TPCN2 TRPM5 VDAC1 VDAC2 VDAC3

Set: voltage-gated channel activity
Catalysis of the transmembrane transfer of a solute by a channel whose open state is dependent on the voltage across the membrane in which it is embedded. (Gene Ontology, GO_0022832)
Link: http://amigo.geneontology.org/amigo/term/GO:0022832
